Organism: Homo sapiens
Source: GeneSigDB
Tissue: Breast
Study organism: Human
Platform: affy_U133Plus2
Source paper: PMID 18794137, SuppTable1e1

Genes (494):
GOLPH3, TBC1D15, TSPAN13, GABBR2, B3GNT2, ULBP2, TMPRSS2, ACADSB, NUDT4, CD55, SASH1, NEBL, SYNJ2, NAXD, AC110619.2, PSD3, EPB41L2, CCDC160, ABCC5, SYCP2, CASP3, ARHGEF38, DAG1, LY9, YPEL5,
WDR37, PPFIBP2, NXT2, PARM1, WSB2, MXRA7, NFAT5, PRR15L, ZDHHC4, GAREM1, KIF13B, CEACAM7, CDH3, BEX4, CRISP3, GASK1B, EML1, NIPSNAP3B, PLEKHA7, RAB27B, DSCR8, GTF3C1, PRICKLE2, ST3GAL1, AC058791.2,
ASB18, STX12, ZNF827, FAM234B, PLBD1, EOLA2, MPZL2, AC008074.1, GLTP, CAB39, CFL2, INPP5A, RAP1GAP2, SLC9A1, MBNL1, MAL2, ZDHHC7, RAI2, RAB11A, BLNK, CLIC1, AP001372.2, TTC39B, BET1L, HIP1R,
TRAM2, SH3BGRL, OLFML2B, PROM2, TMEM41B, ERBB2, CTNND1, GALNT3, SEC22B, WIPI1, RFK, RP11-379F12.7, ZNF823, PALM3, FOXP1, KREMEN1, TSPAN1, MTA3, STOM, CAP1, SMAP2, RUBCN, KDELR2, PAX9, VPS13B,
RNF11, S100A13, AC093734.1, PDCD6, DIDO1, MIPEP, FBP1, UBE2N, UTRN, THBS1, KLF7, FAM110C, LDLRAP1, CORO2A, PLEKHA3, TRIM62, ZNF487, PSEN1, GATA2, KDELR3, DCAF5, SH3D19, AOX1, CEACAM6, PLEKHF2,
FILIP1, ARF4, EGLN3, TIMP2, SLC41A2, GALNT10, RP3-412A9.11, DBI, RP11-218M22.1, AC007182.1, TACSTD2, ANXA3, TMEM41A, LRPAP1, PLLP, NET1, THOC2, GAB1, RP11-466H18.2, GORASP1, BAMBI, RPRM, RNF144B, FHOD1, AKTIP,
FAM20C, HTR7P1, TBC1D30, COLEC12, EEA1, ADAM9, SPATA20, PIK3R3, PDZD2, NUCB2, RAB22A, STK38L, CDS1, ZFP36, TMEM45B, KCNMA1, YPEL3, ATP2B1, MFSD6, MALT1, ZNF704, ST3GAL4, IER2, MIOS, SPICE1,
EMP1, HOXA10, ZFHX3, CPNE3, FGF13, TMEM245, RHOA, IL13RA1, MIA3, ZDHHC23, PTPN13, TRAK1, GMFB, CALU, FBXO25, PDE8A, SPIRE1, CERK, RP11-366M4.3, GSN, EFNB2, AACS, NIPAL3, ATP6V1G1, RHOU,
CCNYL1, FZD5, EZR, FNBP1, ARL4C, PPP2CB, TACC1, PCBP3, ATP2C2, LINC02984, PGPEP1, GALNT7, PRKCH, NXPH1, ARHGAP10, DNAAF4, TWSG1, CLDN4, LIMA1, INHBB, RP11-45B20.3, RP11-294O2.2, LPIN2, MYCL, CHMP3,
IKBKB, ATP2A3, C3orf70, CPEB2, DSTNP2, RNF103, DHCR24, ENPP1, RP11-9E13.2, MYH9, MACO1, HCAR3, PMP22, WASHC5, RAB20, TRAF5, IKZF2, UGDH, GPR157, PHF20L1, COL28A1, DOP1B, RICTOR, PCYT1A, DYRK2,
BCAS1, TJP2, LARP6, LRP11, STRN3, ID2, WDSUB1, EPS15, SLC9D1, PDP1, CDKL5, KLF9, SH3BP4, MTURN, TRIM42, VAMP8, SIM2, MEF2A, NCAM2, PPP1CB, PSMD6, GATA6, COX19, WLS, SLC25A16,
MB, HIGD1A, FUCA1, NATD1, PLEKHS1, PTK6, SGSM1, INPP4A, SC5D, ANOS1, GLCCI1, CLTC, ZFAND3, CAB39L, SAT1, LNX1, BRWD1, CCDC80, TRIB3, IGSF3, PIP4K2C, PLPP5, RIPOR3, NCEH1, FAM241A,
DDAH2, DOCK11, REEP1, KLF3, SWAP70, VMP1, EFR3A, SPRING1, SOWAHC, SLC44A2, RAB2A, LRATD2, MATN3, TMEM131L, MTARC2, PBX1, TC2N, GRAMD2B, BCAM, RFTN1, OCLN, ARHGEF37, LFNG, MGLL, LITAF,
VMA12, ALDH3B2, PRRT3, PTPRJ, PLK2, ATP8B1, MUC1, ACSL1, CTNND2, AGR2, SPRED1, EPB41L4B, ARFGEF3, MFAP3L, GOLGA7, NOSTRIN, PHLDB2, ANK3, COBLL1, BMP7, PDXK, GUCD1, TNFAIP1, AREL1, GPR160,
TMEM135, PI4K2B, FGF12, FAM219B, SPAG1, DRAM1, HSPA2, CALML5, VPS13D, LRRK1, TCF4, AC140481.1, TMTC3, ZHX1, LIMK2, VSIG10, CYSRT1, APLP2, COPB2, SAR1B, AP1G1, SLC12A2, GRB10, INPP1, KLHL7,
RNF19A, SCCPDH, YIPF1, CHFR, SAMD4A, SHANK2, IDH2, PKD2, SLC20A1, MAPK6, POGLUT3, TNFRSF10B, IQSEC1, SMYD3, FNTA, SDC1, MYO1B, ATP6V0D2, RIOK3, ZBTB21, OR2A9P, PBX3, COPZ2, GDF15, RASL11B,
KRAS, IL1R1, SMIM14, HACD3, ALCAM, FZD4, NIBAN1, LOC124903517, NF1, CEACAM5, FAM114A1, RIPOR1, MTMR12, SQOR, TTC6, ZNF432, NDFIP1, RUNX1T1, USP16, ASAH1, RHBDF1, GRAMD4, RASD1, AQP3, GOLGA3,
RIN2, IL7, RAB1A, TBC1D13, NACC2, RP11-705C15.2, MTUS1, ICA1, ARFGAP3, CAPN9, TIMP3, OSBPL2, ELL2, ORMDL1, SERHL2, C1orf115, NCOA1, ARID5B, CCNE1, ALAD, TMEM59, PAIP1, HACD2, LURAP1L, PTGFRN,
FERRY3, ERBB4, EPB41L4A, SGMS2, SFMBT2, ACKR3, ABHD17C, APOLD1, AHR, TMF1, BIK, TRGC2, EHD1, HEBP2, SOCS6, ZNF275, MIMS2, LHFPL2, LSS, CTNNB1, ATP8A1, KIAA1671, CCDC68, LOXL1, SGSM2,
LIMCH1, TMEM87B, SPRED2, SEL1L, GREB1L, FHIP2A, TMEM50B, BCDIN3D, QKI, SLC4A11, PPM1A, SLC66A3, TTC9, TRAFD1, SLC11A2, MIGA1, RP11-134G8.8, EPAS1, CARD14

Signature: Breast_Creighton08_643genes
Supplementary Table 1e. Gene list of expression in group 5: WT (from tables 2 and figure 2B)
